tolerance induction
Macaca mulatta, Gene Ontology annotations

A process that directly activates any of the steps required for tolerance, a physiologic state in which the immune system does not react destructively against the components of an organism that harbors it or against antigens that are introduced to it.

Identifier: GO:0002507
Parent terms: is a immune system process; part of immune system development
Child terms with annotated genes: tolerance induction dependent upon immune response (2); central tolerance induction (2); tolerance induction to self antigen (2); T cell tolerance induction (2); natural killer cell tolerance induction (2); tolerance induction to lipopolysaccharide (2)
Aspect: biological process
Evidence codes: IEA electronic annotation

Genes annotated directly (1):
- AIRE (autoimmune regulator): involved in, IEA

Further genes annotated to more specific terms (8):
- ACOD1 (aconitate decarboxylase 1)
- FOXJ1 (forkhead box J1)
- HAVCR2 (hepatitis A virus cellular receptor 2)
- ICOS (inducible T cell costimulator)
- LYN (LYN proto-oncogene, Src family tyrosine kinase)
- MAMU-E (major histocompatibility complex, class I, E)
- TNFAIP3 (TNF alpha induced protein 3)
- ZBTB46 (zinc finger and BTB domain containing 46)
